regulation of plasma membrane bounded cell projection organization
Xenopus tropicalis, Gene Ontology annotations

Any process that modulates the frequency, rate or extent of a process involved in the formation, arrangement of constituent parts, or disassembly of plasma membrane bounded cell projections.

Identifier: GO:0120035
Parent terms: is a regulation of cell projection organization
Regulates: regulates plasma membrane bounded cell projection organization
Child terms with annotated genes: regulation of neuron projection development (59); regulation of microvillus organization (1); regulation of plasma membrane bounded cell projection assembly (40); regulation of lamellipodium organization (5)
Aspect: biological process
Evidence codes: IEA electronic annotation

Genes annotated directly (3):
- stk26 (serine/threonine kinase 26): acts upstream of or within, IEA
- fat3 (FAT atypical cadherin 3): acts upstream of or within, IEA
- nrp1 (neuropilin 1): acts upstream of or within, IEA

Further genes annotated to more specific terms (96):
gsk3b abitram cntrob ulk2 myo3a tapt1 ddr1 entr1 ntrk1 XB5822256 ndel1 podxl ntrk2 odf2 kndc1 eps8 camk2g tanc2 akirin1 odf2l zfyve27 arhgap35 rapgef1 nedd4l rabl3
myo3b sema4d sez6 arhgap32 tbr1 lzts1 dcdc2 pak1 srcin1 bcl11a def8 plxnb1 cdc42ep2 pacsin1 plxnd1 arhgap33 ddr2 plxnb2 cep97 pak2 eps8l3 eps8l1 cdc42ep1 ppp1r35 znf365
kctd12 mien1 dock11 palm gsk3a ddr2l tiam1 plxnb3 camk1d ndnf twf2 eps8l2 arhgap24 sipa1l1 myo10 cdc42ep5 vil1 acap3 sh3yl1 lzts3 efhc2 ulk1 ss18l1 ift88 mcidas
fmr1 cdc42ep3 hecw1 cdc42ep4 stk24 dbn1 rac2 chodl pak3 dbnl ryk LOC733735 abl2 arhgap44 LOC101734770 twf1 lrrc4c ntrk3 plxnc1 kif26a rufy3
